# regulation of filamentous growth of a population of unicellular organisms in response to chemical stimulus

Organism: Candida tropicalis MYA-3404
Source: Gene Ontology annotations
Aspect: biological process
Evidence codes: IEA electronic annotation

Any process that modulates the frequency, rate or extent of filamentous growth of a population of unicellular organisms in response to chemical stimulus.

Genes annotated directly (1):
- TIP41 (Tip41p): acts upstream of or within, IEA

Further genes annotated to more specific terms (18):
MDS3 GPR1 SIT4 HMS1 ACE2 CYR1 FLO8 RIM101 TPK1 STP2 CTRG_04439 RAS1 CPH2 SCH9 RAD53 GCN2 NGS1 NDT80

Identifier: GO:1900437
Parent terms: is a regulation of response to stimulus; is a regulation of filamentous growth of a population of unicellular organisms
Regulates: regulates filamentous growth of a population of unicellular organisms in response to chemical stimulus
Child terms with annotated genes: negative regulation of filamentous growth of a population of unicellular organisms in response to chemical stimulus (3); positive regulation of filamentous growth of a population of unicellular organisms in response to chemical stimulus (15)
